Transcription factor: BACH1 (BTB domain and CNC homolog 1)
Species: Homo sapiens
Database: ChEA3 tissue library, brain
Content: genes co-expressed with the factor in samples of this tissue

Co-expressed genes (300):
C21orf140, SAMSN1, ITSN1, AF165138.7, NCAM2, UMODL1, CH507-152C13.3, CLDN8, DSCR8, KRTAP11-1, DYRK1A, AP000295.9, DSTNP1, LIPI, DSCR4, CBR3, CH507-9B2.1, RBM11, SLC5A3, ERG, TRAPPC10, CH507-9B2.4, ABCG1, VDAC2P1, KRTAP8-2P,
IFNAR1, PWP2, MORC3, RIPK4, SSR4P1, SLC6A19, SON, POLR2CP1, ITGB2, DNMT3L, METTL21AP1, GAPDHP16, EVA1C, SYNJ1, USP25, FBXW11P1, TCP10L, LLPHP2, AP000322.53, CH507-396I9.3, AF121897.4, RNGTTP1, ETS2, RPL18AP2, PDXK,
TMPRSS2, HLCS, TIMM9P2, ZNF299P, ADAMTS5, HSPA13, SMIM11, RPS26P5, NRIP1, RP11-718M20.5, SLC37A1, RPS9P1, FTCD, TMEM97P1, RBPMSLP, FDX1P2, RPL12P9, SPATC1L, HMGN1P2, KCNE2, ZBTB21, C2CD2, TSPEAR, MRPL51P2, SH3BGR,
B3GALT5, UBASH3A, KRTAP8-1, DSCAM, TRPM2, MAP3K7CL, URB1, BRWD1, CRYAA, KRTAP6-1, ERLEC1P1, IL10RB, RPS26P4, PCBP3, DOP1B, TMPRSS3, LTN1, AGPAT3, DNAJC28, TPT1P1, DIP2A, SNRPGP4, IGSF5, KRTAP19-8, ICOSLG,
IFNAR2, RUNX1, IFNGR2, RP5-877J2.1, BP-21201H5.1, VPS26C, RP11-45M22.4, AP001425.14, RP11-2H8.3, KRTAP7-1, DPRXP5, AIRE, AP000563.2, H2BC1, C21orf91, MX2, SPATA20P1, PDE9A, ADARB1, CLIC6, PRKG1, ADAMTS1, PRDM15, PCBP2P1, GRIK1,
MCM3AP, RIMKLBP1, PRM1, PRM2, GET1, SIM2, TPTE, RPL39P40, APP, PKNOX1, CH507-9B2.3, CH507-9B2.9, RNF6P1, SIK1, USP16, RSPH1, HUNK, KRTAP20-1, BACE2, PRMT2, H2AC1, LRRC3, RBMX2P1, ABCC13, OLIG2,
NEK4P1, LCA5L, SLC6A6P1, FAM3B, SNX19P3, SETD4, KRTAP20-3, HSF2BP, CH507-42P11.8, CLDN14, GABPA, KRTAP20-4, DEFB124, AP000275.64, TEKT4P2, CH507-9B2.5, AL354822.1, WDR4, PPP1R2P2, TTC3, RAD23BP3, RPL37P3, HEMK2, ATP5MFP1, CBR1,
TCP10L2, POFUT2, CYCSP42, TEKT4, PFKL, TMEM50B, KCNE1, CDH16, YBEY, H2AZP1, BX072566.1, PAXBP1, PIGP, RWDD2B, AC004022.8, PLCG2, KCNJ6, MIB1, RPSAP64, ARL5B, AP000705.6, KRTAP20-2, USF1P1, CHODL, CLDN17,
DONSON, SNRPGP13, LOC102723475, EXOSC3P1, MEMO1P1, AC008914.1, CBS, UMOD, BP-2171C21.6, RCAN1, SUMO3, BP-2171C21.2, ERVFRD-1, H2BC11, PCDHAC1, ZMYM2, SLC2A5, H2BC5, RRP1, SCAF4, UGT1A9, KRTAP19-6, RIMKLB, GXYLT1P4, H3C1,
KRTAP8-3P, H2BC8, H4C5, RP11-239C9.1, PCP4, TCP10L3, RUNX2, RPL39, RRP1B, H2BC12, H4C8, H4C11, TNPO1, H2AC6, MAPK6, H3C8, FBXO38, H3C10, BIRC6, H2AC8, RHOT1, PLLP, AC004076.9, FBXW11, MRPL39,
ACSL4, OLIG1, H4C14, H3C7, SLC6A6, MTND5P1, H2BC18, PTAR1, KRTAP22-2, H4C4, MX1, ANKRD50, CTNNB1, LIFR, RLIM, H2BC21, USP9X, EPCIP, ALMS1, AP000275.65, GFPT1, PPIP5K2, H4C2, TTC3P1, RIMBP3C,
MED13, MTCYBP21, RPS3A, DDX6, SMIM11B, RP11-529P9.1, ZBTB37, PPEF2, H3C2, TUBA3C, H2BC4, H2AC7, CHAF1B, KLHL24, EIF4B, SRSF9P1, SMCHD1, PRKCI, TET2, H2BC7, U2AF1, GART, XPR1, EEF1G, TMC3
